Gene list: traversing start control point of mitotic cell cycle (GO:0007089)
Species: Saccharomyces cerevisiae
Database: YeastEnrichr library GO Biological Process 2018
Set type: genes annotated to a Gene Ontology biological process

Genes (13):
WHI5, WHI3, CCR4, DCR2, CYS4, SDA1, CLN1, CLN3, CLN2, XRN1, GID8, MSA1, CDC25
